GO term: inositol oxygenase activity
Species: Rattus norvegicus
Database: Gene Ontology annotations
Description: Catalysis of the reaction: myo-inositol + O2 = D-glucuronate + H2O + H+.
Identifier: GO:0050113
Synonyms: myo-inositol oxygenase activity
Parent terms: is a monooxygenase activity; is a oxidoreductase activity, acting on single donors with incorporation of molecular oxygen
Aspect: molecular function
Evidence codes: IBA biological aspect of ancestor; IEA electronic annotation; ISO sequence orthology; ISS sequence or structural similarity

Genes annotated directly (1):
- Miox (myo-inositol oxygenase): enables, IEA; ISS; IBA; ISO
